Set: activating transcription factor binding (GO:0033613)
Species: Caenorhabditis elegans
Database: WormEnrichr library GO Molecular Function GeneRIF Predicted zscore
Set type: genes predicted for the term from their co-expression with genes already linked to it

Genes (200):
plx-2 pqn-80 cbp-1 ced-11 ncx-3 cpg-24 zig-10 pptr-1 set-19 ttyh-1 mig-2 pbrm-1 F53B3.5 C05D9.7 coh-1 lgl-1 elt-6 hpk-1 lin-59 nlr-1 smp-1 sax-3 ceh-16 syd-2 F14B4.1
bed-2 inx-3 osg-1 irx-1 zfp-1 ceh-6 T09B4.5 hbl-1 pha-4 C05A9.2 F57G12.1 Y119C1B.10 sup-37 skr-21 sor-1 ceh-58 chd-7 prkl-1 K01A2.3 dsh-1 C06A6.2 din-1 daf-1 pros-1 scd-1
pqn-41 tcl-2 somi-1 elks-1 F47G4.4 T02E9.5 spc-1 mig-38 F26F12.3 vab-23 R04E5.8 bath-9 grdn-1 eya-1 K10C3.4 F33E2.5 arrd-4 lron-11 mig-15 Y49A10A.2 ZK512.1 ddr-2 lin-17 crb-1 tlp-1
F31A3.5 W03G11.4 cst-1 pqn-53 ebax-1 mbk-2 ham-2 mig-10 W06H8.6 chd-3 ceh-27 M01B2.10 F13C5.2 apb-1 epn-1 vab-3 agr-1 egl-30 exc-4 egl-27 unc-62 gei-4 R02D5.1 nra-3 hmp-1
lrch-1 vab-1 unc-70 cnt-2 unc-5 nhr-46 bet-2 C05E11.3 cfz-2 C34F6.9 magu-2 tbx-2 efn-4 gldi-4 F20C5.6 T28F4.1 ZK484.3 W04A8.4 ptp-3 baz-2 flcn-1 nsy-1 igcm-3 let-607 dpy-21
dip-2 pqn-21 mec-8 K04B12.2 F35D2.3 C52B9.8 ldb-1 spat-3 madd-2 jmjd-3.1 egl-46 hmg-1.1 mnp-1 tsp-17 syg-2 pkn-1 let-60 EEED8.15 C16H3.3 let-526 hmr-1 C17H11.6 ZK287.1 sto-1 dpy-27
C06B8.7 cey-1 mab-20 unc-6 M03D4.4 F33G12.6 faxc-1 miz-1 cwn-2 let-19 T23F11.4 sdn-1 daf-19 ags-3 F46H5.4 unc-84 T26C12.3 ina-1 C56E6.2 dpy-22 F57A8.1 F52G3.1 ncam-1 R03H10.2 zag-1
ksr-1 dlg-1 set-16 Y67D8C.9 tol-1 fbxc-51 afd-1 kal-1 F09C8.2 cam-1 cec-1 syd-9 atf-6 F59C12.3 F58H1.5 ten-1 hmg-1.2 ceh-20 Y71A12B.18 toca-1 pat-9 epc-1 lin-66 cdc-14 K09F5.6
